Organism: Homo sapiens
Source: Orphanet rare diseases and associated genes

Associated genes (1):
- ADSS1 (adenylosuccinate synthase 1): disease-causing germline mutation(s), PMID:26506222 PMID:27868399 PMID:28268051

Disease: Adenylosuccinate synthetase-like 1-related distal myopathy
A rare autosomal recessive distal myopathy characterized by slowly progressive diffuse muscle weakness in childhood, followed by predominantly distal muscle weakness in adolescence, and quadriceps muscle weakness in the fourth decade. Facial muscle weakness is commonly reported. Muscle biopsy shows fiber size variation, increased internal nuclei, fiber splitting, rimmed vacuoles, and focal endomysial fibrosis.
Identifier: ORPHA:482601
Parent terms: is a Autosomal recessive distal myopathy
